Gene list: UMUC1
Species: Homo sapiens
Database: Harmonizome dataset CCLE Cell Line Gene CNV Profiles
Description: cell line derived from urinary_tract (Cancer Cell Line Encyclopedia)
Set type: cell line
Association: gene-cell line associations by copy number variation of gene across cell lines
Measurement: copy number variation by microarray

High copy number (435):
ANKS4B, ARMS2, ZP2, NOP10, AFG2B, ABCA1, MIR3941, ABCA15P, ACTC1, SLC5A11, PDCD6IPP2, KATNBL1, EMC4, C10orf143, ALDH1A2, CRYM, AQR, MIR4297, SLC12A6, CTAGE7P, EMC7, PLEKHA1, ZNF770, GATM, DNAH3,
ARHGAP17, GJD2, GLRX3, PGBD4, GOLGA6L7, VPS13C, SLC30A4, MGMT, LPCAT4, HERC2P9, HTRA1, EBF3, TACC2, LOC100289656, LDAF1, NUTM1, AQP9, MIR147B, TNRC6A, COXFA4L3, ADAM10, BLOC1S6, HMGN2P46, SQOR, POLR2M,
LINC00926, NSMCE3, CGNL1, MYZAP, GCOM1, TCF12, MIR211, MTMR10, FAN1, LOC283710, HERC2P10, LIPC, KLF13, AVEN, CHRM5, TMCO5B, RSL24D1, MIR628, RAB27A, PIERCE2, PIGB, DNAAF4, CCPG1, DNAAF4-CCPG1, SLC24A5,
BTBD16, MYEF2, C10orf120, C10orf88, IKZF5, PSTK, FAM24B, FAM24A, LOC399815, CUZD1, FAM24B-CUZD1, DMBT1L1, MIR4715, LINC00929, ATP10A, UBE3A, AP4E1, DCAF13P3, GLDN, USP8, GABPB1-IT1, MIR4712, HDC, GABPB1-AS1, SLC27A2,
GABPB1, USP50, SPPL2A, TRPM7, TRPM1, PRTG, PYGO1, HERC2, MIR1266, BCL2L10, GNB5, TMOD2, LYSMD2, LEO1, SCG3, TMOD3, DMXL2, WHAMMP2, TMSB15B, FMN1, NSMCE4A, OTUD7A, CHRFAM7A, MIR4713, TIPE3,
CYP19A1, GREM1, WDR11, ACADSB, SNORD115-1, SNORD115-2, SNORD115-42, SNORD115-47, SNORD115-45, SNORD115-44, SNORD115-39, SNORD115-30, SNORD115-38, SNORD115-35, SNORD115-34, SNORD115-28, SNORD115-41, SNORD115-40, SNORD115-33, PWAR4, SNORD115-37, SNORD115-20, SNORD115-23, SNORD115-22, SNORD115-25,
SNORD115-24, SNORD115-26, SNORD115-48, SNORD115-17, SNORD115-16, SNORD115-18, SNORD115-19, SNORD115-13, SNORD115-27, SNORD115-14, LOC100128714, PWAR1, SNORD116-8, SNORD116-2, SNORD116-5, SNORD116-7, SNORD116-13, SNORD116-18, SNORD116-19, SNORD116-1, SNORD116-12, SNORD116-4, SNORD116-24, SNORD116-15, SNORD116-29,
SNORD116-20, SNORD116-21, SNORD116-27, SNORD116-25, SNORD116-6, SNORD116-11, SNORD116-23, SNORD116-26, SNORD116-28, SNORD116-22, SNHG14, SNORD116-10, SNORD116-16, SNORD116-14, SNORD116-17, PWARSN, SNORD108, SNORD116-3, SNORD107, SNORD116-9, PWAR5, SNORD64, MBL2, SNURF, SNORD115-21,
SNORD115-32, SNORD115-31, SNORD115-15, TUFM, MIR4721, ATXN2L, GABRA5, IL21R-AS1, GTF3C1, IL21R, IL4R, GSG1L, XPO6, SBK1, CD19, NFATC2IP, RRN3P2, MIR4517, RABEP2, GABRB3, ATP8B4, FAM227B, FGF7, DTWD1, IGSF6,
METTL9, SLC18A1, ONECUT1, KDM8, FLJ21408, NSMCE1, GOLGA8B, MAPK6, OCA2, WDR72, ARPP19, MYO5C, ATOSA, MYO5A, WHAMMP1, ATE1, PLPP4, TJP1, ENTREP2, LINC02249, APBA2, SCG5, MIR5009, HMX2, BUB3,
HMX3, PWRN1, NPAP1, USP31, NDN, IL27, APOBR, CLN3, NUPR1, SGF29, SULT1A2, SULT1A1, GOLGA6L1, MAGEL2, UNC13C, SPNS1, LAT, C16orf82, OTOA, TUBGCP5, NIPA1, CYFIP1, LOC283683, SCNN1G, SNORD115-3,
SNORD115-4, SNORD115-6, OAT, NKX1-2, SNORD115-7, SNORD115-8, GOLGA8S, SNORD115-36, SNORD115-11, SNORD115-43, SNORD115-29, FGFR2, MIR4508, MKRN3, ZRANB1, MIR4296, FAM53B, CTBP2, GOLGA8DP, LOC100288637, EEF1AKMT2, GBE1, RBBP6, USP17L29, USP17L21,
USP17L20, USP17L15, USP17L5, USP17L22, USP17L18, USP17L17, USP17L11, USP17L13, USP17L9P, USP17L30, USP17L26, USP17L25, USP17L24, USP17L28, USP17L6P, USP17L12, USP17L10, USP17L27, USP17L19, PWRN2, MSI2, CHST15, HS3ST2, NIPA2, WHAMMP3,
SNORD115-9, SNORD115-5, SNORD115-12, SNORD115-10, SH2B1, LOC100289092, ATP2A1, SNORD109A, SNORD109B, GPR26, CPXM2, SNRPN, KATNIP, CDR2, RRN3P1, PDZD9, UQCRC2, CHRNA7, DEFB131A, ARHGAP11A, RFPL4A, MOSMO, VWA3A, EEF2K, PTCH1,
ABRAXAS2, GOLGA8T, CADM2-AS2, ANK1, GABRG3, GOLGA8IP, TACC1, RYR3, ASIC5, TDO2, GUCY1B1, LYRM1, POLR3E, GOLGA6L6, THUMPD1, SEMA6D, GOLGA8CP, REREP3, OR4N4, DCUN1D3, GP2, UMOD, PDILT, GOLGA8EP, LOC81691,
OR4M2, OR4N3P, CHEK2P2, GUCY1A1, CACNA1C, HERC2P3, ERI2, ACSM3, LOC642426, CTSO, HS3ST4, HERC2P7, THAP1, GOLGA8A, CHRNA6, MIR4469, RNF170, ACSM5, RRN3P3, NPIPB5, SMG1P1, OTOAP1, ACSM1, ACSM2A, HOOK3,
LOC646214, CXADRP2, COG7, ACSM2B, LOC100190986, NPIPB3, SMG1P3, SLC7A5P2, MIR1233-2, MIR1233-1, POTEA, FNTA, HGSNAT, POMK, CHRNB3, SMIM19, VDAC3, PLAT, DKK4, CADM2, LOC727924, SLC20A2, AP3M2, POLB, IKBKB,
NBEAP1, ARHGAP11B, BUB1, SNX29P1, KAT6A, CACNG3, SCNN1B, SPATA31C1, TM2D2, HTRA4

Low copy number (111):
DENND2A TRIM32 NARS2 NCOA1 TMTC1 NFIA HSF2BP NCAPD3 PRR5L WDR11-DT DSE ETS1 CACNA1E TRAPPC10 STARD4-AS1 SLC5A1 EGFEM1P SPACA5B SPACA5 KCNK13 ZNF473CR GOLGA6L9 RPS17 MRGPRX1 CARMIL1
TMLHE HTR2A CDH12 BORCS5 BRAF GPRC5A TIAM1 LHPP CWF19L2 DGKB DLC1 OR4F21 GPR39 GPR139 ZMYM3 NONO ITGB1BP2 GJB1 FCGR3A ARR3 PDZD11 KIF4A RAB41 GDPD2 DLG3
HSPA7 FCGR2C SLC7A3 IL2RG SNX12 CXorf65 FOXO4 IGBP1 P2RY4 AWAT1 ADAMTS17 ASB12 LINC01278 AMER1 MIR1468 SPIN4 FCGR3B NLGN3 MED12 TEX11 FRMD8P1 ZC4H2 MTMR8 LAS1L ATG7
KLHL29 EFNB1 NALF2 NAV2 ZC3H12B MIR676 LPAR6 YIPF6 KBTBD11 STARD8 PJA1 BMPR2 AWAT2 LOC286083 AR EDA2R TDRP MIR223 ARHGEF9 OTUD6A CLN8 MIR596 NCALD HS6ST2 RPL23AP7
HEPH FBXO25 ROBO1 ZNF596 VSIG4 ASTN2 DLGAP2 MUC20 PRB2 ROBO2 ARHGEF10
